Genes with Mutations in Cancer Immune Escape
Homo sapiens, Enrichr library Elsevier Pathway Collection

Set type: genes taking part in a curated pathway
Resource: http://www.transgene.ru/disease-pathways/

Genes (11):
- B2M (beta-2-microglobulin)
- BIN1 (bridging integrator 1)
- CD274 (CD274 molecule)
- CIITA (class II major histocompatibility complex transactivator)
- HLA-A (major histocompatibility complex, class I, A)
- HLA-B (major histocompatibility complex, class I, B)
- NLRC5 (NLR family CARD domain containing 5)
- PDCD1LG2 (programmed cell death 1 ligand 2)
- TAP1 (transporter 1, ATP binding cassette subfamily B member)
- TAP2 (transporter 2, ATP binding cassette subfamily B member)
- TAPBP (TAP binding protein)
